Organism: Candida albicans SC5314
Source: Gene Ontology annotations
Aspect: molecular function
Evidence codes: IBA biological aspect of ancestor; IEA electronic annotation

Genes annotated directly (4):
- CAALFM_CR06100CA (uncharacterized protein): enables, IBA
- SET2: enables, IEA
- SET6 (Set6p): enables, IBA
- HMT1: enables, IBA

Further genes annotated to more specific terms (6):
SET5 CAALFM_C505150CA CTM1 SET1 NOP1 DOT1

GO term: histone methyltransferase activity
Catalysis of the reaction: S-adenosyl-L-methionine + histone = S-adenosyl-L-homocysteine + methyl-histone. Histone methylation generally occurs on either an arginine or a lysine residue.
Identifier: GO:0042054
Synonyms: histone methylase activity; histone N-methyltransferase activity
Parent terms: is a protein methyltransferase activity; is a histone modifying activity
Child terms with annotated genes: histone H3 methyltransferase activity (5); histone H4 methyltransferase activity (1); histone H2A methyltransferase activity (1)
